Compound: ROSMARINIC ACID
Species: Homo sapiens
Database: Probes & Drugs

Targets (35):
- GLMU: biochemical pActivity 4.07
- MMP2 (matrix metallopeptidase 2): biochemical pActivity 4.57
- REP: biochemical pActivity 5.41
- FBXO3 (F-box protein 3): biochemical pActivity 4.75
- FFP: biochemical pActivity 4.3
- KDM1A (lysine demethylase 1A): biochemical pActivity 4.68
- HSD17B2 (hydroxysteroid 17-beta dehydrogenase 2): biochemical pActivity 5.43
- KDM4E (lysine demethylase 4E): biochemical pActivity 4.85
- RECQL (RecQ like helicase): biochemical pActivity 5.45
- GAA (alpha glucosidase): biochemical pActivity 5.6
- ERVW-4 (endogenous retrovirus group W member 4): biochemical pActivity 4.0
- SNCA (synuclein alpha): biochemical pActivity 6.68
- PTPN11 (protein tyrosine phosphatase non-receptor type 11): biochemical pActivity 5.25
- AMPC: biochemical pActivity 4.1
- TYR (tyrosinase): inhibitor
- FYN (FYN proto-oncogene, Src family tyrosine kinase): biochemical pActivity 5.89; cellular pActivity 4.88
- LCK (LCK proto-oncogene, Src family tyrosine kinase): biochemical pActivity 4.44
- AKR1B1 (aldo-keto reductase family 1 member B): biochemical pActivity 5.41
- MAPT (microtubule associated protein tau): biochemical pActivity 4.85
- THRB (thyroid hormone receptor beta): biochemical pActivity 4.47
- MCL1 (MCL1 apoptosis regulator, BCL2 family member): inhibitor; biochemical pActivity 5.69
- USP2 (ubiquitin specific peptidase 2): biochemical pActivity 4.6
- TTR (transthyretin): biochemical pActivity 5.07
- RFBD: biochemical pActivity 4.16
- JUN (Jun proto-oncogene, AP-1 transcription factor subunit): cellular pActivity 4.79
- TGR: biochemical pActivity 5.5
- APP (amyloid beta precursor protein): biochemical pActivity 4.42; cellular pActivity 4.2
- APEX1 (apurinic/apyrimidinic endodeoxyribonuclease 1): biochemical pActivity 6.2
- PKM (pyruvate kinase M1/2): biochemical pActivity 6.0
- MMP1 (matrix metallopeptidase 1): biochemical pActivity 5.25
- BLM (BLM RecQ like helicase): biochemical pActivity 4.65
- SRC (SRC proto-oncogene, non-receptor tyrosine kinase): biochemical pActivity 4.58
- TDP1 (tyrosyl-DNA phosphodiesterase 1): biochemical pActivity 6.65
- POLB (DNA polymerase beta): biochemical pActivity 6.65
- ENPP1 (ectonucleotide pyrophosphatase/phosphodiesterase 1): biochemical pActivity 7.57
